InterPro Predicted Protein Domain Annotations
Organism: Homo sapiens
Source: Harmonizome
Protein domains predicted for gene products based on sequence similarity to known domain signatures

Thrombospondin, C-terminal: COMP, THBS1, THBS2, THBS3, THBS4
Hydroxymethylglutaryl-CoA reductase, class I/II, conserved site: HMGCR
ATP:cob(I)alamin adenosyltransferase, PduO-type: MMAB
Nucleoporin, Nup133/Nup155-like, C-terminal: NUP133, NUP155
NRAMP family: SLC11A1, SLC11A2
WASH complex subunit 7, central domain: WASHC4
Parathyroid hormone/parathyroid hormone-related protein: PTH, PTHLH
Gastrin releasing peptide: GRP
Oxidoreductase, FAD-binding domain: CYB5R1, CYB5R2, CYB5R3, CYB5R4, CYB5R5
Mitochondrial pyruvate carrier: MPC1, MPC1L, MPC2
Clathrin light chain: CLTA, CLTB
Eukaryotic rRNA processing: EBNA1BP2
Malate dehydrogenase, active site: MDH1, MDH2
ORMDL family: ORMDL1, ORMDL2, ORMDL3
U3 small nucleolar RNA-associated protein 6: UTP6
S1-like RNA binding domain: CCAR1, CCAR2, CT55
Laminin domain II: LAMA1, LAMA2, LAMA3, LAMA4, LAMA5
Glycosyl hydrolase, family 13, catalytic domain: AMY1A, AMY2A, AMY2B, GBE1, SLC3A1, SLC3A2
2-5-oligoadenylate synthetase, conserved site: OAS1, OAS2, OAS3, OASL
Proteinase inhibitor I35, tissue inhibitor of metalloproteinase, C-terminal domain: TIMP1, TIMP2, TIMP3, TIMP4
Interleukin-13: IL13
Chloride channel calcium-activated: CLCA1, CLCA2, CLCA4
RNA polymerase II subunit A: SSU72
Asparagine synthase: ASNS, ASNSD1
Putative E3 ubiquitin-protein ligase, makorin-related: MKRN1
LETM1-like: LETM1, LETM2, LETMD1
DNA recombination/repair protein Rad52: RAD52
B9 domain: B9D1, B9D2, MKS1
ATPase, V1/A1 complex, subunit E: ATP6V1E1, ATP6V1E2
Sorbin-like: SORBS1, SORBS2, SORBS3
